Phenotype: Knee pain
Species: Homo sapiens
Database: Human Phenotype Ontology gene annotations
Description: An unpleasant sensation characterized by physical discomfort (such as pricking, throbbing, or aching) localized to the knee.
Identifier: HP:0030839
Parent terms: is a Lower limb pain

Genes with this phenotype in their diseases (20):
- B2M (beta-2-microglobulin): Variant ABeta2M amyloidosis (ORPHA:314652, occasional)
- BSCL2 (BSCL2 lipid droplet biogenesis associated, seipin): Autosomal dominant spastic paraplegia type 17 (ORPHA:100998, occasional)
- COL11A1 (collagen type XI alpha 1 chain): Stickler syndrome type 2 (OMIM:604841, 1/1)
- COL2A1 (collagen type II alpha 1 chain): Spondyloepiphyseal dysplasia congenita (ORPHA:94068, occasional)
- COL9A1 (collagen type IX alpha 1 chain): epiphyseal dysplasia, multiple, 6 (OMIM:614135, 2/2); Multiple epiphyseal dysplasia due to collagen 9 anomaly (ORPHA:166002, frequent)
- COL9A2 (collagen type IX alpha 2 chain): epiphyseal dysplasia, multiple, 2 (OMIM:600204, 3/4); Multiple epiphyseal dysplasia due to collagen 9 anomaly (ORPHA:166002, frequent)
- COL9A3 (collagen type IX alpha 3 chain): epiphyseal dysplasia, multiple, 3 (OMIM:600969, 6/8); Multiple epiphyseal dysplasia due to collagen 9 anomaly (ORPHA:166002, frequent)
- COMP (cartilage oligomeric matrix protein): Multiple epiphyseal dysplasia type 1 (ORPHA:93308, frequent)
- GJB2 (gap junction protein beta 2): KID syndrome (ORPHA:477, very rare)
- GJB6 (gap junction protein beta 6): KID syndrome (ORPHA:477, very rare)
- HYAL1 (hyaluronidase 1): mucopolysaccharidosis type 9 (OMIM:601492, 3/3)
- LMX1B (LIM homeobox transcription factor 1 beta): Nail-patella syndrome (ORPHA:2614, occasional)
- LRP6 (LDL receptor related protein 6): autosomal dominant osteopetrosis 4 (OMIM:621449, 2/2)
- MATN3 (matrilin 3): Multiple epiphyseal dysplasia type 5 (ORPHA:93311, frequent)
- MMP13 (matrix metallopeptidase 13): metaphyseal chondrodysplasia, Spahr type (OMIM:250400, 2/3)
- PLD4 (phospholipase D family member 4): Systemic Lupus Erythematosus 18 (OMIM:621369, 1/1)
- SLCO2A1 (solute carrier organic anion transporter family member 2A1): hypertrophic osteoarthropathy, primary, autosomal recessive, 2 (OMIM:614441, 5/7); hypertrophic osteoarthropathy, primary, autosomal dominant (OMIM:167100, 2/2)
- TBXAS1 (thromboxane A synthase 1): ghosal hematodiaphyseal dysplasia (OMIM:231095, 1/1)
- TONSL (tonsoku like, DNA repair protein): SPONASTRIME dysplasia (ORPHA:93357, occasional)
- TRAPPC2 (trafficking protein particle complex subunit 2): Spondyloepiphyseal dysplasia tarda (ORPHA:93284, frequent)
